spindle microtubule
Gallus gallus, Gene Ontology annotations

Any microtubule that is part of a mitotic or meiotic spindle; anchored at one spindle pole.

Identifier: GO:0005876
Parent terms: is a microtubule; part of spindle
Child terms with annotated genes: astral microtubule (8); polar microtubule (4); kinetochore microtubule (12); mitotic spindle microtubule (10)
Aspect: cellular component
Evidence codes: IBA biological aspect of ancestor; IEA electronic annotation; ISS sequence or structural similarity

Genes annotated directly (5):
- PLK1 (polo like kinase 1): colocalizes with, IEA
- CENPV (centromere protein V): is active in, IEA
- KIF2A (kinesin heavy chain member 2A): colocalizes with, IEA; ISS
- AURKB (aurora kinase B): colocalizes with, IEA | is active in, IBA
- KIF11 (kinesin family member 11): colocalizes with, IEA | is active in, IBA

Genes annotated directly: located in, IEA (7):
CAPN6, PARP4, FAM161A, FAM110A, EML3, POLB, CALM1

Genes annotated directly: is active in, IBA | located in, IEA (7):
- CSNK1D (casein kinase 1 delta)
- RMDN3 (regulator of microtubule dynamics 3)
- TTL (tubulin tyrosine ligase)
- NUMA1 (nuclear mitotic apparatus protein 1)
- RMDN1 (regulator of microtubule dynamics 1)
- SKA2P1
- SKA3 (spindle and kinetochore associated complex subunit 3)

Genes annotated directly: is active in, IBA (6):
CCDC57, CEP57, CLASP2, KIF20B, LOC121108481, SKA1

Further genes annotated to more specific terms (29):
TUBGCP3, KIF18B, MAP1S, CHMP2A, CHMP1B, CCSAP, CHMP2B, KIF18A, HAUS8, RAB11A, CLTC, MAPRE1, HAUS3, CHMP5, CENPE, KLHL21, CHMP7, HAUS2, KLHL22, HAUS6, HNRNPU, MAPRE3, HAUS1, CHMP4C, ZW10,
CHMP3, PAFAH1B1, CUL3, KNTC1
